Set: PMC2666548__F1
Species: Homo sapiens
Database: Harmonizome dataset PFOCR Pathway Figure Associations 2023
Description: Reactions and proteins of the mitochondrial FAS pathway (Pathway Figure Optical Character Recognition, )
Study: PMC2666548
Link: https://pfocr.wikipathways.org/figures/PMC2666548__F1.html
Set type: pathway

Genes (7):
RPP14, PPT2, OXSM, MCAT, MECR, AASDHPPT, HTD2
